Organism: Homo sapiens
Source: ChEA3 tissue library, muscle
Content: genes co-expressed with the factor in samples of this tissue

Co-expressed genes (300):
RPL13P6, PCBP2P1, RP11-848P1.9, MPRIPP1, SERTM2, FAM182B, C2orf80, TMEM191C, LRRC74BNL, FANCF, ZNF761, INHCAP, KCNC2, PABPC5, ZC3H10, RP11-166B2.1, ARMH4, HNRNPA1P7, HMGB1P35, ZNF596, ZNF525, ZC3H12B, ZNF813, ZNF254, CREB1,
RP11-15H20.8, RP11-255H23.2, RP11-458D21.5, SLC9B1, EPHA1, WASHC2EP, RP11-345P4.6, FER1L5, RPL23AP34, TRIM17, TPTE2P5, IFT70B, RP11-301M17.1, BMS1P7, LMO7DN, ZNF550, SLC30A5, RP11-1305N21.3, MRPS31P4, RP4-597J3.1, DPY19L4, BMS1P4, AC025335.1, IPO5P1, CIBAR1,
ZNF320, ZFP90, AARD, RP11-834C11.7, TMEM231, RP11-270M14.1, ZNF43, AC007969.5, CSNK1A1, TAOK1, ZNF260, CLUHP3, SHQ1, FBXO36, RP11-369K16.1, ST7, RPL23AP53, ZNF468, TLCD5, RPL23AP11, RP11-1415C14.4, ZNF702P, ZNF486, GPR65, KCTD14,
RP11-536P16.8, ZNF329, ZDHHC8BP, NBPF11, RPSAP16, ZNF729, AKAP17BP, EEF1DP3, ZNF845, ACTG1P3, OR7E13P, RPL23AP61, ZNF28, GLUD1P2, SSX5, RP11-536P16.4, CTD-2194F4.2, ZP2, RHBDL2, ZIK1, RPL7P25, KRABD4, ZNF701, ZNF718, RP11-295H24.3,
HNRNPA1P41, LBX2, CSNK1G1, BEND3, FGF10, ST13P10, SMIM22, MYH16, CD33, RPSAP32, GTF2IP14, RP11-616K22.1, ZNF322, ZNF737, ADH6, RP13-644M16.4, ZNF608, NBPF12, GAPDHP15, POTEE, HNRNPDLP2, RP11-355O1.7, RPL6P12, ANOS2P, ZNF90P1,
RP11-864G5.1, RPL23AP30, RP11-185N2.1, ZNF512, RP11-452J6.2, PRDX1P1, RPL23AP86, ZNF544, RP13-824C8.2, ST13P3, RP11-529I21.2, EIF4A2P2, FAM74A4, ZNF969P, RPL7P53, ALKBH6, RP11-293F5.8, TMEM139, STRIP1, RP11-309P22.1, MARK1, RP11-464I4.1, RP11-557J10.3, RP11-640N20.6, RP11-488L18.4,
RPS5P3, RPL7AP57, RPL5P11, GAPDHP23, NDUFB10P1, RP11-754I20.3, SDHDP1, RPL7AP25, RP11-55K22.2, IFT70A, HNRNPA1P34, IMMTP1, ZNF724, ST13P6, GAPDHP41, CYCSP55, PSMC1P7, RPS7P15, FTH1P1, GAPDHP28, RPL7AP14, AC007016.3, ATP5F1AP1, TMEM260, CTD-2651B20.5,
RP11-54C4.2, CYCSP1, ACTBP12, RP5-961K14.2, HNRNPA1P60, AC004158.1, NPM1P34, FAM86EP, CTD-2290C23.1, EIF1P3, CH17-184J24.1, GAPDHP14, AC068491.3, TPM3P2, XKR5, FAUP1, ATP5F1CP1, CELA2A, CHCHD2P2, AC092835.2, RP11-208P4.1, GAPDHP32, ACTG1P16, HSD17B13, FANCD2OS,
RPL7P18, TPM3P4, AC108938.5, EIF3EP2, RP11-382D8.5, RPL9P32, ACTG1P24, RP3-449O17.1, RP11-182I10.1, RP11-685B14.1, RP11-423E7.1, RPL7P13, CCDC33, RPS6P22, RP11-104G3.2, SCAMP1, HMGB1P20, CTB-167G5.6, RP3-469D22.1, RP11-303G3.6, NPM1P5, ZSCAN23, H1-12P, ACTBP14, AL360294.1,
CLDN34, FDXACB1, CYCSP34, RP11-113D6.10, CCT4P1, TTC36, RP11-453E17.3, ZNF627, NPIPA2, AC018755.18, SERBP1P1, RP11-37J13.1, HAVCR1, KARS1P1, FTH1P3, MTCO3P21, ACTG1P18, RP11-77K12.5, CYP2C8, DCP1A, ERICH6, RP1-101G11.2, RPSAP15, RP11-157L3.6, RPL5P17,
WASHC2FP, TPT1P6, EEF1GP4, RP11-353N4.5, RP11-539G18.1, RP11-266I3.1, HNRNPA1P67, RP11-553K23.2, NBPF13P, IGHVII-28-2, SMURF2P1, CEP164P1, KHDRBS2, ZNF846, ACTG1P19, UGT2B4, YTHDF3, RPL7P59, RPL9P25, USP51, CTC-459F4.6, CFAP20, RIOX1, OR52H2P, CRTAM,
NR2E3, RPSAP49, CYP2G1P, RP11-27I1.4, COX6CP16, PGA4, NUDT7, CATIP, KLRA1P, PCDHA9, ATE1OSP, CTD-2521M24.13, ZNF816, OOSP1, DAAM1, HCG22, VDAC1P7, NBPF1, OR52V1P, AC007389.1, PRR23C, RP11-382J24.2, H2BC26, SHISAL2A, AC009022.1

Transcription factor: ZKSCAN7 (zinc finger with KRAB and SCAN domains 7)
